Transcription factor: ZBTB25 (zinc finger and BTB domain containing 25)
Species: Homo sapiens
Database: ChEA3 tissue library, brain
Content: genes co-expressed with the factor in samples of this tissue

Co-expressed genes (300):
GAN, SAMD8, RP11-281B1.2, NUP50, CCDC122, RP11-153I24.5, BNIP3P33, OR6C66P, C1GALT1C1L, IKZF3, RP11-307A17.2, NVL, HERC2P5, HERC2P8, TNFRSF9, CDH2, CTCFL, TRIM4, RP11-749H20.3, CA5A, USHBP1, PAN3, C5AR2, CCL5, ZNF793,
RSRC2, KCNK6, GK5, CHST12, TRIM72, TCF23, GGT6, PDE6A, AL354828.2, FUT8, CYP4F22, AC008072.1, TRIM73, ARHGAP15, SACK1F, ITK, DSG3, GAPDHP59, SENP5, MPV17L, TMEM236, EML4, CYSLTR1, RP11-331G2.6, TOGARAM2,
CCL28, RP11-10O17.1, INMT, CFAP69, CRX, PARP15, KLRD1, UGT1A1, DNAJC16, SLC25A16, NANOG, FANCD2, ZNF665, TCAF2, MIR1915HG, FCN1, HTN1, PGBD4, RP11-553E24.1, NIBAN3, SLC35A3, GCNT3, ZBTB8B, RPS6KA5, GSDMA,
HELB, LIN52, ORC6, HCAR1, LTBR, CTC-281F24.3, CLNK, DELEC1, SPN, ZNF77, SLC25A45, RPL7P34, SLFN12L, CTD-2206N4.4, TMEM45B, OLA1P3, PTBP2, MARCKSL1P2, CTC-326K19.6, CLCN3P1, ZNF556, ZC3H11D, ZNG1C, PKD1L2, KIR3DX1,
EGLN3P1, ZNF716, SCIN, DENND2C, FMO5, IYD, ACOT11, ZNF891, HSD17B2, AMD1P4, TTC39B, BBIP1, SPATA6L, TRIM35, ZNF286A, C4orf36, TMEM212, F2RL3, RNF125, EYS, RP11-286N22.8, WDPCP, ALPK1, RP11-809N15.3, HNRNPA1P54,
NMNAT1, RP11-217O12.1, ZNF506, TMEM182, TLCD2, NDE1P2, KCNA7, PRDM14, SLC9A4, MGA, TRA2A, NME7, NUPR1, MORC4, G6PC1, KYNU, FAM110D, OR7D2, PIGR, AGO3, RP11-153M7.3, TAF8, MTO1, FBXO48, IL13,
PRRG4, AP003068.18, FFAR4, LRRC74B, ANKLE1, ASB3, SUCLG2P4, IDO2, AICDA, CNKSR3, SLC47A1, EML6, LDHAL6CP, SAG, OCLN, TSLIG3C, ZNF26, SH2D3A, MYLK3, PCDHA9, POLR2J3, TEX35, ZNF969P, CYP3A5, RP11-386I23.1,
ZBTB43, ZNF774, SERPINA10, TOR1AIP2, GADL1, OPRD1, ACSM2A, TNRC6B, KCNE4, LAIR1, C1orf56, STRN3, RDH16, STMND1, XRN1, IGHVII-30-43, GALR1, CYB5R5, CEACAM1, HNRNPA1P40, NUGGC, ZNF333, ZNF814, MR1, AEBP2,
BTNL9, ZC3H12D, MCOLN2, CHP2, TRAPPC3L, RGPD5, RP11-515E23.1, C4BPB, NOTO, UGT2A1, RASSF6, WTIP, RASEF, ACKR2, RP11-169L17.3, SLC26A8, SEC14L6, ADAMTSL3, REXO1L1P, RP11-455G16.1, TNFSF14, CCDC125, CATSPERG, PLIN5, TMPRSS4,
SGK3, ADGRF1, TMEM192, CFAP54, PCDHB1, ARL17B, RP5-1000K24.2, LGSN, CASP2, METTL21EP, TMEM40, CCN5, FCRL2, TBC1D8B, MORN3, AP002962.1, CLN3, CFAP107, ALG14, KLK10, AC156455.2, FCAR, NPFFR1, HTN3, CTH,
CEACAM8, LY9, PATE4, ZNF713, SLC37A2, MRPS17P1, MDM4, RP11-568K15.1, AP1S3, KLHL6, CTRC, BCAS4, SLIRP-OT1, CLEC7A, RASGRP3, THUMPD1, TIGD1, CTD-2521M24.4, GDPGP1, PTGIR, C6orf132, SLC27A5, MIXL1, TRIM5, ASTN2,
ANKRD36C, MMS22L, SLC14A2, MEFV, ABCA6, EMP2, TTC9C, PARD6B, RP11-44F14.1, PLAC8, SCYL3, ZNF121, TLK1, ABCA9, NCMAP, PCDHGA8, TMEM213, FUT2, RP1-76C18.1, CNOT9, ZNF785, OR4A14P, PCBD2, AP4S1, MEIOC
